# ci (cubitus interruptus)

Organism: Drosophila melanogaster
Source: TFLink, small- and large-scale evidence

Targets (6):
dpp, hry, oc, ptc, sr, wg
